ZNF264 (zinc finger protein 264)
Homo sapiens, ChEA3 tissue library, prostate

Content: genes co-expressed with the factor in samples of this tissue

Co-expressed genes (300):
FBXL20, ZNF431, IRGQ, ZNF506, ZNF587, TNRC6B, ZNF493, AGO3, SMAD2, PHC3, INO80D, USF3, CDKL5, HOOK3, ZFP14, ZNF483, ZNF445, LRCH3, SFT2D2, ZNF549, FAM241A, WDFY3, MBD5, ZNF426, ZNF8,
LPP, MORC4, BIRC6, NHLRC2, MDM4, HLA-DQA1, CFLAR, ZNF347, TET2, UBN2, ZNF562, RPAP2, ZNF280D, NOPCHAP1, ZNF793, TBCK, HELB, TCAF2, POU5F2, C4orf36, ARID1B, MRTFB, BLTP1, NPHP3, INTS6,
ZNF891, ZBTB25, ZNF333, SLC35E3, AL136097.1, C2CD3, ZNF850, SMG1, SBF2, PLEKHA5, MYO9A, GK5, PCDHA4, WDPCP, VPS13C, RPS6KA5, ZNF417, FAM221A, FRK, REL, ZNF283, SSBP2, ATF7IP, SCAI, USP34,
CCDC122, ZNF611, AFF1, KIAA1328, MED28, CCDC125, SLC60A2, C12orf76, ZNF26, ATM, MIPOL1, ZNF708, KLRD1, TCTN1, PPIP5K2, PLEKHM3, ORC4, ZNF814, GARRE1, SMG1P1, ZKSCAN1, ZNF382, TIGD1, AAK1, CSPG4P12,
ALMS1, EFHC1, VPS53, DPY19L3, KANSL1, ZNF470, REV3L, FSIP2, DPY19L2P2, CATSPER2, ATAD2B, TEX9, RP11-10O17.1, BRWD1, TMEM45A, CHD9, PIKFYVE, RGPD5, MAPKAPK5, KMT2C, KPNA5, UTY, MPV17L, HERC1, DDX17,
SMG1P3, ZNF587B, CLN5, BLOC1S6, RC3H1, RP11-124L9.2, ATP9B, CPLANE1, CHST12, FAM227A, B4GALNT2, FARP1, DDHD1, ASTN2, SHPRH, CA5B, ABCA6, N4BP2L2, WTIP, ZNF268, TTC3, ZNF37BP, INTU, ZBTB20, ZBTB37,
OLA1P3, ERVW-1, ODF2L, ZNF557, NEDD4, FAM47E, CLASP2, FGF13, TAF8, OPHN1, SPDYE16, LCLAT1, ZNF841, APOL4, BCAS3, PEAK1, EXOSC6, RP11-307A17.2, ZNF141, THADA, ALG11, ACOT11, ABI2, ARL17B, RSPH3,
MTO1, UTRN, KLHL6, GTF2IRD2, GPATCH2L, EYS, MACF1, ZNF844, BAZ2B, KMT2A, RABGAP1L, SZT2, HELZ, ZNF552, ZNF704, ACVR2B, ZNF667, ZNF451, ZNF383, TMEM192, ZC3H11D, ARIH1, ZNF621, CTD-2245F17.3, ZNF652,
LRRC57, KYNU, MAGI2, AC073333.1, ASH1L, PSMD10P1, ABCA9, MCF2L2, HINFP, TMEM106B, GPALPP1, FAM228B, CCDC30, NIBAN3, KANSL1L, ATXN3, RASEF, ZNF91, TPH2, SMAD4, PEX26, DOP1B, NKTR, ZNF471, ZNF606,
HECTD4, CENPC, KIR3DX1, CHD6, NFAT5, BRAF, PARD3B, NOTCH2NLA, CNKSR3, ASB3, ZNF407, RORA, RP11-153M7.3, SLC27A5, METTL21A, ZNF124, ADAM32, KLF8, TTC7B, MON2, AL023806.1, CRYBG3, ZSCAN30, BMPR1A, MTRFR,
SULT1B1, RALGAPA1, PCDHGA6, ZNF780B, SLFN12L, ZNF519, CRYBB2P1, ABRAXAS1, HERC2P9, PIGL, ZNF677, GRK3, ZNF233, GSG1, C15orf40, ATP6V0A2, DNAL1, SIK2, MED9, NBPF9, ZNF292, ZNF37A, FER, TYW5, MACROD2,
SETD2, VPS13D, CYB5R5, ZNF776, MPDZ, AP3B2, TMEM182, SLC35A3, RP11-308D16.2, RP11-274B21.1, HYCC2, SHC4, TAB3, PUS7L, C5AR2, RREB1, ZNF548, CA5A, EFCAB6, UGGT2, GALR1, NT5DC3, ATXN1, FRYL, LONRF2
